potassium ion import across plasma membrane
Caenorhabditis elegans, Gene Ontology annotations

The directed movement of potassium ions from outside of a cell, across the plasma membrane and into the cytosol.

Identifier: GO:1990573
Parent terms: is a potassium ion transmembrane transport; is a inorganic cation import across plasma membrane
Aspect: biological process
Evidence codes: IBA biological aspect of ancestor

Genes annotated directly: involved in, IBA (11):
irk-2, nkb-2, irk-3, catp-2, nkb-3, irk-1, catp-1, catp-3, catp-4, eat-6, nkb-1
